NKX6-1 (NK6 homeobox 1)
Homo sapiens, ChEA3 tissue library, pancreas

Content: genes co-expressed with the factor in samples of this tissue

Co-expressed genes (300):
KCNH2, PTPRN, RUNDC3A, CPLX2, TMEM179, SYT7, TSHZ1, CRMP1, UBE2QL1, MRGPRE, INS, INS-IGF2, SMPD1, MAPK8IP1, OLFM1, CERK, INSYN1, CDH22, MAPRE3, ARHGAP44, MAFA, SCAMP5, ADCYAP1, GPRIN1, MYO1D,
DIP2C, FAM222A, KIAA0408, TERF2IP, MAP6, TUNAR, LDLRAP1, VGF, KCNJ11, TEF, MAPK8IP2, NKX2-2, RP3-403A15.5, SCG3, CDK5R1, MAFB, NR0B1, SIX2, MTUS2, FMN2, PGRMC2, SLC6A17, MPP2, INA, RCAN2,
PGBD5, MXRA7, SNAP91, SYBU, SOWAHA, MTCL3, ATP6V1B2, CDK5R2, INSM1, APLP1, ATP6V0A1, FBXL16, SCRT1, SLC23A2, SLC22A17, MRFAP1, UBL3, CYP2U1, PRR18, SH3GL2, EMC10, DNAJB2, PTPRN2, ZNF853, ANKH,
IDS, ATP2A3, EEIG1, SYT13, BMI1, SYT11, GNAS, MEIS2, TPD52, SEC11C, CAND2, TOLLIP, PPP2CB, PPP1R3F, BAIAP3, CAMKK1, SLC8A2, NEURL1, GPR27, PHC2, SLC6A6, TPPP, PNMA1, MAN1C1, RAB39B,
CELF3, KIF5C, JAZF1, ZMIZ1, PAX6, KCNK3, RXFP3, DUSP8, TMX4, ZBTB4, STBD1, TMEM63C, ITM2B, SYN1, MNX1, CD99, RNF6, SHISAL1, WFS1, UCHL1, PHF2, DUSP26, LHFPL4, AMIGO1, TCEAL3,
SEZ6L2, VPS37A, SARAF, KLHDC8A, GNAO1, GALNT8, LGI3, NUDT9, CLU, LAMP1, SPTBN4, BEX1, RTN1, APBA1, PSD, ID4, RAI2, VWA7, TMCC3, CNIH2, UCN3, WNT4, SPRYD3, RRAGD, CMTM4,
TPRG1L, PCSK2, ZFAND5, HADH, AC010980.2, SCGN, NAP1L2, WASL, PLPPR2, TMEM150C, PDX1, NDFIP1, ABCG1, PNMA2, WSCD2, SURF4, GNG4, NAT16, DNAJA4, CAMK2N2, MAGEL2, CACNG5, SCARB2, PAPSS2, PPM1E,
PDZRN3, GGA2, CREBL2, ALKBH5, CLGN, SST, KIF1A, SOBP, DYNLL2, SYT5, KCNK16, GAD2, MAPKAPK2, RCAN3, LMO2, EPM2AIP1, C14orf132, BCL2L2, SHISA6, OLFM2, UBXN6, ARPP19, TRIM9, NCKAP1, PLCXD3,
HMGCLL1, UNC13A, B3GNT9, RAPH1, NPTX2, NAP1L3, RORC, JUND, P2RY1, EDARADD, TMEM59, OCIAD1, MARK1, CIROZ, HABP4, ZCCHC14, BARHL1, LONRF2, ZMYND11, PDXP, NRCAM, GPAT4, CD81, TUSC3, ANKRD34C,
RGL1, PRRT3, ATP6V0E2, RNF19B, TXNDC11, SNX9, PELI3, ABCC8, RASGRF1, TMOD1, USP2, TSPYL4, SUSD4, MAGEE1, RNF130, EPB41L3, FOXO1, TMEM132D, PPM1L, RETREG2, PPL, KCNMA1, IQSEC3, HOOK1, MGAT4A,
SLC29A4, SIPA1L2, EFCC1, SUSD6, ALPK3, SSTR3, NR3C1, VOPP1, BSN, CAMK2B, BTG3, CNRIP1, KIF13A, ANKRD6, ERO1B, MADD, SYT4, NYAP1, NFASC, SIK2, CALM1, LINGO4, MARCHF8, VPS26B, NAP1L5,
NR1D2, LTAP1, ABHD2, GJD2, PLEKHM2, TGFBR3, GABRB3, NDRG4, PCDHB10, GNG2, ZNF664, NAPB, SYP, ZNF697, PFKFB2, ADCY1, OLIG3, GLP1R, CYB561D1, ARL8B, TCERG1L, SLC2A13, TSPYL5, ERLEC1, ELAPOR1
